microRNA set: phospholipid metabolic process (GO:0006644)
Species: Rattus norvegicus
Database: miEAA, GO Annotations indirect mature

microRNAs (5):
- rno-let-7a-5p
- rno-let-7d-5p
- rno-let-7e-5p
- rno-miR-29b-1-5p
- rno-miR-494-3p
